positive regulation of type II interferon-mediated signaling pathway
Bos taurus, Gene Ontology annotations

Any process that increases the rate, frequency or extent of an interferon-gamma-mediated signaling pathway.

Identifier: GO:0060335
Synonyms: positive regulation of immune interferon-mediated signaling pathway; positive regulation of interferon-gamma-mediated signalling pathway
Parent terms: is a positive regulation of cytokine-mediated signaling pathway; is a positive regulation of response to type II interferon; is a regulation of type II interferon-mediated signaling pathway
Regulates: positively regulates type II interferon-mediated signaling pathway
Aspect: biological process
Evidence codes: IBA biological aspect of ancestor; IEA electronic annotation

Genes annotated directly (3):
- NLRC5 (NLR family CARD domain containing 5): involved in, IBA; IEA
- PARP9 (poly(ADP-ribose) polymerase family member 9): involved in, IBA; IEA
- TXK (TXK tyrosine kinase): involved in, IEA
